Organism: Gallus gallus
Source: Gene Ontology annotations
Aspect: molecular function
Evidence codes: IEA electronic annotation

Genes annotated directly (2):
- SIRT1 (sirtuin 1): enables, IEA
- SIRT3 (sirtuin 3): enables, IEA

GO term: NAD-dependent protein lysine delactylase activity
Catalysis of the reaction: H2O + N6-lactoyl-L-lysyl-[protein] + NAD = L-lysyl-[protein] + nicotinamide +2''-O-lactoyl-ADP-D-ribose, transfering a lactoyl group attached to a lysine residue in a protein to NAD.
Identifier: GO:0141208
Parent terms: is a NAD-dependent protein lysine deacetylase activity
